Alpha-2-macroglobulin, N-terminal
Homo sapiens, Harmonizome dataset InterPro Predicted Protein Domain Annotations

Link: https://www.ebi.ac.uk/interpro/entry/IPR002890
Set type: protein domain
Association: protein-protein domain associations by sequence similarity to domain signatures
Measurement: association by computational motif search

Genes (8):
CPAMD8, CD109, C4A, C3, A2ML1, C4B_2, C5, A2M
